regulation of calcium ion-dependent exocytosis
Mus musculus, miEAA, miRPathDB GO Biological process mature

microRNAs (1):
mmu-miR-3964
